Organism: Danio rerio
Source: FishEnrichr library GO Biological Process GeneRIF
Set type: genes linked to the term through PubMed papers that mention both

Genes (19):
etv5a, dlc, vegfaa, etsrp, rnf11a, mespba, meox1, 192346, dld, tbx16l, bmp2b, notch3, fgfr4, jam2a, notch1b, notch1a, lef1, fli1, ripply1

Set: somite specification (GO:0001757)
